Disease: fallopian tube disease
Species: Rattus norvegicus
Database: Alliance of Genome Resources disease annotations
Description: A female reproductive system disease that is located in the fallopian tube.
Identifier: DOID:1962
Synonyms: fallopian tube diseases; tubal obstruction; tubal obstructions
Parent terms: is a female reproductive system disease; is a Adnexal Diseases
Child terms with annotated genes: salpingitis (1)
Evidence codes: IEA electronic annotation

Associated genes (2):
- Ccr5 (C-C motif chemokine receptor 5): implicated via orthology, IEA based on CCR5 (Hsa)
- Cdkn1b (cyclin-dependent kinase inhibitor 1B): marker via orthology, IEA based on CDKN1B (Hsa)

Further genes annotated to more specific terms (1):
Cftr
